Organism: Homo sapiens
Source: Harmonizome dataset GeneSigDB Published Gene Signatures
Set type: PubMedID
Association: gene-PubMedID associations by PubMedID of publication reporting gene signature
Measurement: association by data aggregation

Genes (175):
ACTB, ADAT2, ADGRA1, AEBP1, AFAP1, AIF1, ALOX12, AMIGO1, APCDD1, APEX1, AREG, ARV1, ATP10D, ATP2C1, ATP6V1D, ATP7A, B3GALT6, BCL11B, BMPER, C11orf87, C14orf119, C1QB, C2orf76, CA11, CAMK2B,
CCL19, CCN4, CCNDBP1, CCP110, CCSER2, CDCA3, CEP164, CHST15, CMTM5, CPLX2, CRYBA1, CRYBA4, CTSC, CTSE, CX3CR1, CXCL16, DAPK1, DDIT4, DHH, DLX1, DOC2B, DPYSL4, DUSP26, DUSP6, DUSP7,
EBF2, EGFL8, EGR2, ENPP2, EPM2AIP1, ETV1, ETV4, FAH, FAM78A, FBRSL1, FGD2, FGFR1OP2, FHDC1, FLRT1, FOXO6, GALNT9, GALR2, GJB6, GNAT3, GPR17, H2AC11, H2AC8, H2BC4, H2BC7, H2BC9,
H3C4, H3C7, H4C9, HBZ, HJURP, HTR3A, INSIG2, INSM1, ISLR2, KCNAB1, KCNC1, KCNK5, KCTD12, KLC3, KNDC1, LARS2, LIX1, LOX, MAK16, MAP1B, MBP, MCC, MCM10, MCM6, MEGF10,
METRN, MGLL, MID1, MKKS, MOXD1, MREG, MS4A7, NBL1, NCOA4, NELL2, NOCT, NPR2, NPY, NTN3, NTN5, NTRK2, PAK1, PCDH17, PDLIM1, PHLDA3, PKM, PLEKHA2, PLEKHA4, PLEKHB1, PLK1,
PROX1, PSMB5, RAD51, RANBP3L, RASL11A, RD3, RGL1, RIMKLA, RNASE4, RNF41, RPL29, S100A8, S100A9, SCN10A, SCRG1, SCT, SDK1, SLC45A3, SLC6A13, SLCO4A1, SNCG, SPATA7, SPRED1, SPRY3, SPTBN2,
STAT2, STRA6, SYN2, SYT13, TAF6, TCEANC2, TEDC1, TGFB1I1, TH, TLX2, TLX3, TMED4, TMEM106B, TMEM25, TMEM68, TMEM87A, TP53I11, TPM2, TPMT, TTC27, USP20, UTS2B, VAT1L, VGF, ZCCHC9

Set: 21220101-FigureS6
Study: PMID:21220101
Link: http://genesigdb.org/genesigdb/signaturedetail.jsp?signatureId=21220101-FigureS6
